# omodysplasia 1

Organism: Rattus norvegicus
Source: Rat Genome Database disease ontology annotations
Evidence codes: ISO sequence orthology

An omodysplasia that is characterized by severe congenital micromelia with shortening and distal tapering of the humeri and femora to give a club-like appearance and that has material basis in homozygous or compound heterozygous mutation in the GPC6 gene on chromosome 13q32.

Genes annotated directly (1):
- Gpc6 (glypican 6): ISO from OMIM; ISO from CTD PMID:19481194; ISO from ClinVar PMID:25741868

Identifier: DOID:0080844
Synonyms: Congenital Micromelic Dysplasia with Dislocation of Radius; GPC6-RELATED CONDITION; Micromelic dysplasia dislocation of radius; OMOD1; omodysplasia (Maroteaux); omodysplasia, autosomal recessive
Parent terms: is a autosomal recessive disease; is a omodysplasia
